Organism: Homo sapiens
Source: DisGeNET, all sources
Class: Anatomical Abnormality

Score 0.1 to 0.3 (16):
- AKT1 (AKT serine/threonine kinase 1)
- ATM (ATM serine/threonine kinase)
- CAV1 (caveolin 1)
- CCR6 (C-C motif chemokine receptor 6)
- CCN2 (cellular communication network factor 2)
- HLA-DRB1 (major histocompatibility complex, class II, DR beta 1)
- IRF5 (interferon regulatory factor 5)
- LBR (lamin B receptor)
- PIK3CA (phosphatidylinositol-4,5-bisphosphate 3-kinase catalytic subunit alpha)
- PTEN (phosphatase and tensin homolog)
- SDHB (succinate dehydrogenase complex iron sulfur subunit B)
- SDHC (succinate dehydrogenase complex subunit C)
- SDHD (succinate dehydrogenase complex subunit D)
- SEC23B (SEC23 homolog B, COPII component)
- KIAA0319L (KIAA0319 like)
- KLLN (killin, p53 regulated DNA replication inhibitor)

Disease: Mucosal telangiectasiae
UMLS: C4022020
